Set: Methotrexate
Species: Homo sapiens
Database: Harmonizome dataset DrugBank Drug Targets
Description: A pteridine that has formula C20H22N8O5. (Chemical Entities of Biological Interest Ontology, CHEBI_44185)
Link: http://www.drugbank.ca/drugs/DB00563
Set type: drug
Association: protein-drug associations by manual literature curation
Measurement: association by literature curation

Genes (31):
ABCB1, ABCC1, ABCC10, ABCC11, ABCC2, ABCC3, ABCC4, ABCG2, ALB, AOX1, ATIC, DHFR, FOLR1, FPGS, GGH, MTHFR, PGD, SLC16A1, SLC19A1, SLC22A11, SLC22A6, SLC22A7, SLC22A8, SLC46A1, SLCO1A2,
SLCO1B1, SLCO1B3, SLCO1C1, SLCO3A1, SLCO4C1, TYMS
